# angioedema

Organism: Homo sapiens
Source: Harmonizome dataset GWASdb SNP-Phenotype Associations
Set type: phenotype
Association: gene-phenotype associations by manual GWAS curation
Measurement: genetic association by data aggregation from genome-wide association and other genetic association studies

A skin disease characterized by the rapid swelling of the dermis, subcutaneous tissue, mucosa and submucosal tissues. (Human Disease Ontology, DOID_1558)

Genes (23):
CRACR2A NREP ALDH1A1 LMO1 TMEM100 CPNE4 ETV6 PRKCQ ACCSL ORC5 IVD SEMA5B DACH1 BEND6 RELN GALNT18 OPCML PLXNC1 RAD52 GTF2A1 MPDZ GRXCR1 MTHFD1L

Link: http://jjwanglab.org/gwasdb/gwasdb2/gwasdb2/go_trait/HP:0100665
